GO term: branched-chain amino acid catabolic process
Species: Canis lupus familiaris
Database: Gene Ontology annotations
Description: The chemical reactions and pathways resulting in the breakdown of amino acids containing a branched carbon skeleton, comprising isoleucine, leucine and valine.
Identifier: GO:0009083
Synonyms: branched chain family amino acid breakdown; branched chain family amino acid catabolic process; branched chain family amino acid catabolism; branched chain family amino acid degradation
Parent terms: is a amino acid catabolic process; is a branched-chain amino acid metabolic process; is a carboxylic acid catabolic process
Child terms with annotated genes: L-isoleucine catabolic process (5); L-leucine catabolic process (7); L-valine catabolic process (6); branched-chain alpha-keto acid decarboxylation to branched-chain acyl-CoA (3)
Aspect: biological process
Evidence codes: IBA biological aspect of ancestor; IEA electronic annotation

Genes annotated directly (1):
- BCKDHA (branched chain keto acid dehydrogenase E1 subunit alpha): involved in, IBA; IEA

Genes annotated directly: involved in, IEA (6):
A0A8I3RWV7, BCAT2, DBT, DLD, PPM1K, SLC25A44

Further genes annotated to more specific terms (12):
- HMGCL (3-hydroxy-3-methylglutaryl-CoA lyase)
- HMGCLL1 (3-hydroxy-3-methylglutaryl-CoA lyase like 1)
- HSD17B10 (hydroxysteroid 17-beta dehydrogenase 10)
- ALDH6A1 (aldehyde dehydrogenase 6 family member A1)
- ACADSB (acyl-CoA dehydrogenase short/branched chain)
- IVD (isovaleryl-CoA dehydrogenase)
- HIBCH (3-hydroxyisobutyryl-CoA hydrolase)
- HIBADH (3-hydroxyisobutyrate dehydrogenase)
- A0A8I3MR17
- MCCC2 (methylcrotonyl-CoA carboxylase subunit 2)
- ACAT1 (acetyl-CoA acetyltransferase 1)
- AUH (AU RNA binding methylglutaconyl-CoA hydratase)
